# Insm1

Organism: Mus musculus
Source: miEAA, NPInter mature

microRNAs (19):
mmu-miR-1197-3p mmu-miR-124-3p mmu-miR-142a-3p mmu-miR-1971 mmu-miR-1981-5p mmu-miR-1b-5p mmu-miR-214-3p mmu-miR-23a-3p mmu-miR-23b-3p mmu-miR-299a-3p mmu-miR-320-3p mmu-miR-323-3p mmu-miR-340-3p mmu-miR-375-3p mmu-miR-466f mmu-miR-509-3p mmu-miR-615-3p mmu-miR-742-3p mmu-miR-9-3p
